abnormal circulating tumor necrosis factor level
Mus musculus, Mouse Genome Informatics, Mammalian Phenotype annotations of single-gene genotypes

anomaly in the amount in the blood of a serum glycoprotein produced by activated macrophages and NK cells and involved in initiating local inflammatory responses, particularly by its action on the endothelium of local blood vessels; its actions result in increased vascular permeability and induction of expression of adhesion molecules on the endothelium

Identifier: MP:0008552
Synonyms: abnormal circulating cachectin level; abnormal circulating TNFA level; abnormal circulating tumor necrosis factor alpha level; abnormal circulating tumour necrosis factor alpha level; abnormal circulating tumour necrosis factor level
Parent terms: is a abnormal tumor necrosis factor level; is a abnormal circulating cytokine level
Child terms with annotated genes: increased circulating tumor necrosis factor level (86); decreased circulating tumor necrosis factor level (56)

Genes whose perturbation gives this phenotype (6):
- Lta (lymphotoxin A): Lta<tm1.1Sned>/Lta<tm1.1Sned> PMID:16705172
- Egr1 (early growth response 1): Egr1<tm1Jmi>/Egr1<tm1Jmi> PMID:17916644
- Mstn (myostatin): Mstn<lean>/Mstn<lean> PMID:19208906
- Arrb2 (arrestin, beta 2): Arrb2<tm1Rjl>/Arrb2<tm1Rjl> PMID:16378096
- Sarm1 (sterile alpha and HEAT/Armadillo motif containing 1): Sarm1<tm1.1Diam>/Sarm1<tm1.1Diam> PMID:19587044
- Ticam1 (TIR domain containing adaptor molecule 1): Ticam1<Lps2>/Ticam1<Lps2> PMID:18713975

Further genes annotated to more specific terms (136):
F3 Marchf2 Snx8 Mbl1 Pilrb1 Sod1 Clic4 Cav1 Mapkapk2 Nod2 Ncoa3 Ffar2 Sra1 Trim8 Tmem106a Lacc1 Tradd Ifi204 Dusp1 Cd209d Tmem268 Il1r1 Mertk Il6ra Tnfrsf1b
Ash1l Foxp3 Dusp22 fpw Tnf Stk38 Siglec1 Nfkbia Sgms1 Zc3h12a Itln1 Lgmn Nlrp3 Npy1r Trem2 Tlr7 Ms4a7 Sting1 Ifngr1 Tnfrsf1a Nfkbib Cd44 Foxo1 Hck Prkce
Thbd Lrrc19 Mcpt1 Stx11 Rc3h1 Hectd3 Ccl2 Traf2 Brd2 Ramp1 C3 Gpr101 Tlr2 Itgal Lif Il10 Tnfaip8l2 Sirt3 Smpdl3b Slamf6 Lep Apba3 Il10ra Nfe2l2 Prdx5
Rhbdf2 Il27ra Irf5 Ifit2 Snrnp40 N4bp1 Slc2a6 Peli1 Hnrnpd Adam17 Mir146 Prf1 Enpp2 Flt3 Parg Wwp2 Cd14 Mefv Pcsk1 Il18 Fos Trex1 Psmb10 Bbs12 Mavs
Ube2s Trim38 Lat2 Foxn1 Il22 Cd19 Sh3bp2 Parp1 Ifi35 Sectm1a Nkg7 Lrrc8e Fasl Dusp11 S100a9 Osmr Tbc1d23 Nfil3 Stat6 Trp53 Nlrc3 C1qtnf4 Gt(ROSA)26Sor Ldlr Cyrib
Zdhhc1 Tbk1 Irak2 Nmi Unc93b1 Rab27a Myd88 Msmp Arid5a Irak4 Mif
